# CYP11B1

Organism: Homo sapiens
Source: Harmonizome dataset Pathway Commons Protein-Protein Interactions
Set type: interacting protein
Association: protein-protein associations from low-throughput or high-throughput protein-protein interaction data
Measurement: association by data aggregation

cytochrome P450, family 11, subfamily B, polypeptide 1. This gene encodes a member of the cytochrome P450 superfamily of enzymes. The cytochrome P450 proteins are monooxygenases which catalyze many reactions involved in drug metabolism and synthesis of cholesterol, steroids and other lipids. This protein localizes to the mitochondrial inner membrane and is involved in the conversion of progesterone to cortisol in the adrenal cortex. Mutations in this gene cause congenital adrenal hyperplasia due to 11-beta-hydroxylase deficiency. Transcript variants encoding different isoforms have been noted for this gene. [provided by RefSeq, Jul 2008] (NCBI Entrez Gene Database, 1584)

Genes (1):
CYP11B2

Link: http://www.ncbi.nlm.nih.gov/gene/1584
